# Retinal ganglion cell, Retina

Organism: Mus musculus
Source: CellMarker 2.0
Tissue: Retina
Condition: normal

Marker genes (13):
- Isl1 (ISL1 transcription factor, LIM/homeodomain): experiment (PMID 30018341)
- Isl2 (insulin related protein 2 (islet 2)): experiment (PMID 30018341)
- Pax6 (paired box 6): experiment (PMID 30886411)
- Pou4f1 (POU domain, class 4, transcription factor 1): experiment (PMID 30018341)
- Pou4f2 (POU domain, class 4, transcription factor 2): experiment (PMID 30018341)
- Pou4f3 (POU domain, class 4, transcription factor 3): experiment (PMID 30018341)
- Rbpms (RNA binding protein gene with multiple splicing): experiment (PMID 35191836)
- Slc17a6 (solute carrier family 17 (sodium-dependent inorganic phosphate cotransporter), member 6): experiment (PMID 35191836)
- Sox11 (SRY (sex determining region Y)-box 11): experiment (PMID 30018341)
- Sox12 (SRY (sex determining region Y)-box 12): experiment (PMID 30018341)
- Sox4 (SRY (sex determining region Y)-box 4): experiment (PMID 30018341)
- Thy1 (thymus cell antigen 1, theta): experiment (PMID 30018341)
- Tubb3 (tubulin, beta 3 class III): experiment (PMID 30018341)

Cell Ontology: CL:0000740
Papers: Single cell transcriptome profiling of retinal ganglion cells identifies cellular subtypes. Nature communications 2018 (PMID 30018341) | Scalable analysis of cell-type composition from single-cell transcriptomics using deep recurrent learning. Nature methods 2019 (PMID 30886411) | Diversification of multipotential postmitotic mouse retinal ganglion cell precursors into discrete types. eLife 2022 (PMID 35191836)
